# E2f1 (E2F transcription factor 1) (part 1 of 4)

Organism: Mus musculus
Source: UniBind robust binding sites
Method: ChIP-seq peaks with a well-placed motif match, within 1000 bases of a transcription start site; from most of the collection's experiments

Genes with a site, most supported first (11556):
Rrs1, Rab23, Kansl3, Tex30, Nemp2, Ormdl1, Pms1, Gm28778, Asnsd1, Gm28551, Asdurf, Sgo2a, Nop58, Bard1, Ctdsp1, Acsl3, Utp14b, Ptma, Sh3bp4, Hdlbp, Phlpp1, Gm20753, Mcm6, Snrpe, Tpr,
Odr4, Dhx9, Tor1aip1, Tor1aip2, Cacybp, 4933417C20Rik, Suco, Slc19a2, Tmco1, Fh1, Adss2, Ahctf1, ENSMUSG00000073486, H3f3a, H3f3aos, Lbr, Ints7, Dtl, Mthfd1l, Fbxo5, Ginm1, Ppil4, Utrn, Ahi1, Rev3l,
Traf3ip2os1, Slc16a10, Cdk19, Ostm1, Atg5, Mcm9, Ranbp2, Vps26a, Slc25a16, Dna2, Ctnna3, Ado, Cdk1, Tfam, Smarcb1, Pcnt, Bsg, Gm25794, Ptbp1, E130317F20Rik, Midn, Mbd3, Tcf3, Mob3a, Izumo4,
Sf3a2, Plekhj1, Lmnb2, Gadd45b, Pias4, Gna11, Nfyb, Fbxo7, ENSMUSG00000097692, Gas2l3, Tmpo, Cep83, Cep83os, E2f7, Nap1l1, Yeats4, Gm48772, Saxo6, Tsfm, Naca, Ptges3, Timeless, Esyt1, Gm29585, Rab5b,
Ewsr1, Rhbdd3, Ykt6, H2az2, Snora9, Snhg15, Fignl1, Actr2, ENSMUSG00000085665, Xpo1, Fancl, Rtn4, Npm1, Zfp62, Cnot6, Hnrnpab, N4bp3, D930048N14Rik, Rad50, Rapgef6, Cdc42se2, G3bp1, Gid4, Atpaf2, Alkbh5,
Tmem11, Mapk7, Ubb, ENSMUSG00000087120, Snord49b, Snord49a, 2410006H16Rik, Aurkb, Polr2a, 2810408A11Rik, Neurl4, Gps2, Pelp1, Ncbp3, Inpp5k, Cpd, Taok1, Spag5, Wsb1, AA465934, Trim37, Gm11491, Rad51c, Tex14, Srsf1,
Gm11508, Akap1, Cbx1, Kpnb1, Pcgf2, Smarce1, Gpatch8, Hexim1, Map3k3, Smarcd2, Cep112, Jpt1, Unk, Srsf2, Tnrc6c, Birc5, Cant1, Eif4a3, Endov, A930037H05Rik, Cep131, Slc25a10, ENSMUSG00000086929, P4hb, Alyref,
Anapc11, Fasn, Smc6, Gen1, E2f6, Ywhaq, Gm4419, Klf11, Snx13, Syne2, Actn1, Erh, Slc39a9, Rbm25, Ylpm1, Cipc, Gtf2a1, Rps6ka5, Ppp4r3a, D130020L05Rik, Ubr7, Gm20604, Gon7, Gm28051, Yy1,
Gm34220, Hsp90aa1, Wdr20, Siva1, Ncapg2, D430020J02Rik, Net1, Larp4b, B3galnt2, H2bc15, H3c8, H4c6, H3c3, ENSMUSG00000106595, ENSMUSG00000106203, Gmnn, E2f3, Ripk1, Serpinb6a, Ssr1, Gfod1, Nol7, Nup153, Dek, ENSMUSG00000114681,
Bicd2, Thoc3, Faf2, Zfp346, Mxd3, B230219D22Rik, Hnrnpa0, Gas1, Slc71a2, Fastkd3, Mtrr, Trip13, Brd9, Slf1, 2210408I21Rik, Cox7c, Msh3, Dhfr, Hmgcr, Srek1, Ppwd1, Cenpk, ENSMUSG00000042590, Dnajc9, Vcl,
Tasor, Tkt, Sfmbt1, Cnih1, Gm48933, Mapk1ip1l, ENSMUSG00000114977, Pip4p1, Zfp219, Gm49086, Chd8, Haus4, Sap18, Mir3077, Rcbtb1, Nup58, Kpna3, Dleu2, ENSMUSG00000097997, ENSMUSG00000098626, Rnaseh2b, Dpysl2, Gm5464, Kctd9, Cdca2,
Gpalpp1, Nufip1, Akap11, Naa16, Pibf1, Dis3, Klf5, Obi1, Dnajc3, Rimoc1, Gm2093, Rictor, Nadk2, Zfp622, Pabpc1, Klf10, Azin1, Gm49077, Atp6v1c1, Rad21, Zhx1, Gm29394, Atad2, Trib1, Zfat,
ENSMUSG00000093387, Arc, Eef1d, Tigd5, Lrrc14, Recql4, Rbfox2, Myh9, Eif3d, ENSMUSG00000084864, Pdxp, Rpl3, ENSMUSG00000105167, Tab1, Atf4, Rangap1, Snu13, Nup50, Siral2, Creld2, Alg12, Pim3, Kansl2, Prkag1, Tuba1b,
ENSMUSG00000116223, Fmnl3, Racgap1, Eif4b, Slc61a1, Atp5mc2, Rogdi, Glyr1, Ubn1, Rmi2, Litaf, Crkl, Ranbp1, Trmt2a, Dgcr8, Gnb1l, Rtl10, Hira, Mrpl40, Senp2, Eif4a2, Rfc4, ENSMUSG00000116733, Opa1, Rnf168,
Tfrc, Rubcn, Zfp148, 1700007L15Rik, Gsk3b, 4932412D23Rik, Spice1, Nfkbiz, Tiam1, Son, Gart, Chaf1b, Vps26c, Hmgn1, Ezr, Zfp213, Ccnf, Pgp, Rps2, Snora64, Snora78, ENSMUSG00000090101, Spsb3, Nubp2, Jpt2,
Wdr90, Capn15, 1700022N22Rik, Hmga1, Gm49774, Fkbp5, Mapk14, Srsf3, Gm16196, Mtch1, Pim1, Gm26885, Wdr4, Gm50103, U2af1, Hsf2bp, Rrp1b, Kifc1, Brd2, Vars1, Bag6, Ddx39b, Gm22589, Cd2ap, Supt3,
Cdc5l, B230354K17Rik, Polh, Xpo5, Cnpy3, Uhrf1, Ranbp3, Rfx2, Khsrp, Pja2, Dpy30, Hnrnpll, Srsf7, Ttc39d, Zfp36l2, Ppm1b, 1110020A21Rik, Prkce, Msh6, Foxn2, Bambi, Snrpd1, Etf1, Ankhd1, Tcerg1,
Fem1c, Dtwd2, Gm16283, Txnl1, Tubb6, Cep192, 4930549G23Rik, Poli, Mex3c, Dym, Rbm14, Gm21992, Mrpl49, Fau, Naa40, Atl3, Slc3a2, Gm25855, Gm25894, ENSMUSG00000108414, Tmem179b, Incenp, ENSMUSG00000118100, Gm50324, Fads1,
Zfp91, Lpxn, Gm44505, Uhrf2, Hells, Mrpl43, Twnk, Nolc1, Cnnm2, Smc3, Shoc2, Bbip1, Casp7, Dclre1a, Nhlrc2, Eif3a, Arl5b, Nsun6, Otud1, Zmynd19, Anapc2, Ssna1, Setx, Dync2i2, Zdhhc12,
Nup188, Dolk, Phf19, Dennd1a, Golga1, Arl6ip6, Prpf40a, Ppig, Metap1d, Selenoh, Fnbp4, Ckap5, Spred1, Ehd4, Haus2, Lrrc57, Cdan1, Ctdspl2, Mageb3, Dut, Ncaph, Stard7, ENSMUSG00000103957, Zc3h6, Gm10762,
Slc20a1, Gm56350, Snrpb, Nop56, Pcna, ENSMUSG00000087377, Cds2, Mcm8, Trmt6, Naa20, Abhd12, Sox12, 6820408C15Rik, Zcchc3, H13, Asxl1, 2500004C02Rik, Raly, Ahcy, ENSMUSG00000109877, Map1lc3a, Tti1, Rprd1b, Mybl2, Pcif1,
Ddx27, Prelid3b, Dido1, Gid8, Actl6a, Ttc14, Dnajc19, Ccna2, Cetn4, Bbs12, Gm43439, Afg2a, Nudt6, Rab33b, Gm38160, Dhx36, Ift80, Smc4, Trim59, Mnd1, Rps3a1, Gm37933, Mef2d, Ubqln4, Lamtor2,
Khdc4, Gm43714, Tpm3, Dennd4b, Ints3, Chtop, Snx27, Anp32e, H4c14, Gm38227, Ahcyl1, Clcc1, Prpf38b, Snora24, ENSMUSG00000104960, Gar1, Papss1, Gtf2b, Rps20, Gm24016, Rad54b, Pdp1, 1700123M08Rik, Nbn, Mms22l,
Map3k7, Dnaja1, Mir207, Gba2, Rgp1, Ncbp1, Tstd2, Trmo, Megf9, Cntln, Cdkn2a, Usp1, Dock7, Cdkn2c, Faf1, Ipp, Eri3, Ctps1, Thrap3, AU040320, Ncdn, Rbbp4, Zbtb8os, Khdrbs1, Ythdf2,
Rcc1, Phactr4, Dnajc8, Stx12, Gm13033, Nudc, Cep85, Aunip, Srrm1, Srsf10, Hnrnpr, Cdc42, Tardbp, Park7, Vamp3, Camta1, Zbtb48, A430005L14Rik, Rer1, Morn1, Ints11, Cptp, Phtf2, Tmem60, Snhg26,
Abcf2, Paxip1, Insig1, Gm26608, Tmem214, Cad, Ppm1g, Slbp, ENSMUSG00000106834, Letm1, Med28, Ncapg, 1600023N17Rik, Dck, 5430416N02Rik, ENSMUSG00000098711, ENSMUSG00000098793, Gm42690, Mrps18c, Helq, Gm43511, Btbd8, Mtf2, Tmem175, Gak,
Ankle2, ENSMUSG00000104970, Pitpnb, ENSMUSG00000099219, Gm27680, Ficd, Sart3, Iscu, Sppl3, Mlec, Rfc5, ENSMUSG00000086075, Pheta1, ENSMUSG00000104719, Ppp1cc, Anapc5, Kmt5a, Ran, Sfswap, ENSMUSG00000104873, Zfp11, Vkorc1l1, Tpst1, Gtf2ird2, Baz1b,
Ap4m1, Mcm7, Gna12, Ptcd1, Cpsf4, Brca2, ENSMUSG00000097321, Lsm8, ENSMUSG00000106874, Ing3, Wasl, Tmem209, Ssmem1, Wdr91, Casp2, Tpk1, Ezh2, Tra2a, Cycs, 5430402O13Rik, Serbp1, Rpia, Kdm3a, Pole4, Mthfd2,
Gm43890, Cct7, Pradc1, Isy1, Eefsec, ENSMUSG00000107561, Slc6a6, Kbtbd8, ENSMUSG00000085413, Itpr1, Rad18, Setd5, Gt(ROSA)26Sor, Chd4, Mrpl51, Ncapd2, Gpr19, 2810454H06Rik, Lockd, Ppp6r1, Gm44878, Trim28, Arhgap35, Irf2bp1, Pvr,
ENSMUSG00000090075, Smg9, Rps19, Timm50, Uba2, Cebpa, Gm45091, Ccne1, Atf5, ENSMUSG00000074141, Nup62, Scaf1, E2f8, Gm2788, Nav2, Atp10a, Ube3a, Chaserr, Polg, ENSMUSG00000108599, Ticrr, Mex3b, ENSMUSG00000109383, Abhd17c, ENSMUSG00000097016,
Rps3, Snord15a, Wee1, Btbd10, Ubfd1, Ears2, Nsmce1, Xpo6, Ino80e, Hirip3, Maz, Ate1, Plekha1, ENSMUSG00000086108, Tspan4, Tssc4, Irs2, Ankrd10, Mir7238, Tubgcp3, 4931415C17Rik, Mcph1, Lsm1, Bag4, Ash2l,
Wrn, Ubxn8, Dlc1, Tusc3, Hmgb2, Hpf1, Msmo1, Gatad2a, Kxd1, Ell, Jund, ENSMUSG00000080058, Mpv17l2, Myo9b, Haus8, Colgalt1, Rab8a, Gm16091, Cherp, Mcm5, Slc10a7, Rbmxl1, Dnajb1, Ddx39a, Dcaf15,
Nfix, Rnaseh2a, ENSMUSG00000118643, Trir, Dhps, Herpud1, Gm15890, Cnot1, 4930513N10Rik, Slc9a5, Ddx19a, Exosc6, Rfwd3, Gan, Banp, Gm27011, Zc3h18, Cdt1, Spg7, Fanca, Dnmt1, Septin7, Chek1, Ccdc15, Hspa8,
H2ax, ENSMUSG00000105072, Gm48853, Cox5a, Adpgk, Hexa, Pias1, Tipin, Polr2m, Atosa, Arpp19, Mto1, Gm17324, Irak1bp1, Rnf7, Faim, Stag1, Cep63, Anapc13, Topbp1, Dcaf1, Rbm6, Gpx1, Map4, Smarcc1,
Gm2415, Rpsa, Med14, Gm14634, Cask, Slc25a5, Htatsf1, Fmr1, ENSMUSG00000098736, Msl3, Tcea1, Pcmtd1, Snhg6, Cspp1, Tram1, Terf1, Rpl7, Tram2, Gm28287, Zfp451, Arid5a, Cnnm3, Ankrd44, Sf3b1, Hspd1,
Hspe1, Mars2, Satb2, 1700066M21Rik, 4930558J18Rik, Orc2, Gm15834, Tmem237, ENSMUSG00000097573, Als2, Cyp20a1, Klf7, Fn1, Apol7d, Cnot9, Usp37, Cnppd1, Retreg2, Rhbdd1, Trip12, Fbxo36, Atg16l1, Hjurp, Arl4c, Lrrfip1,
Hdac4, Pask, Ppp1r7, Septin2, Sept2, Farp2, Bok, Kdsr, Vps4b, Tsn, Clasp1, Epb41l5, Ptpn4, Dbi, 3110009E18Rik, Dars1, Mapkapk2, Nuak2, Ppp1r15b, Gm26616, Btg2, Adipor1, Ipo9, Csrp1, Phlda3,
Nek7, Zbtb41, Ivns1abp, ENSMUSG00000100954, Tsen15, Ier5, ENSMUSG00000049881, Rasal2, Cop1, Rc3h1, Cenpl, Dars2, Vamp4, Scyl3, Atp1b1, Pou2f1, Gm26665, Ildr2, Tada1, Uap1, Gm37748, Dcaf8, Opn3, Chml, Exo1,
Sdccag8, Cep170, Parp1, Sde2, Nvl, Cnih4, Eprs1, ENSMUSG00000097261, Tatdn3, Nsl1, Nenf, Nek2, Gm38037, ENSMUSG00000099208, Rmnd1, Dcph1, Sash1, B230208H11Rik, Perp, Tnfaip3, Map3k5, Bclaf1, ENSMUSG00000069713, Myb, Ptprk,
Rwdd1, Gm48045, Fyn, Rpf2, ENSMUSG00000038491, Cd164, Sesn1, Bend3, Hace1, Hsf2, 4930467K11Rik, Gcc2, Lims1, Septin10, Sowahc, Lrrc20, Kifbp, ENSMUSG00000105203, Ddx50, Rhobtb1, A930033H14Rik, Ipmk, Gnaz, Snrpd3, Gucd1,
Cabin1, Zfp280b, Dip2a, Slx9, Sumo3, Gm49325, Ube2g2, Cfap410, Mier2, Cdc34, Polr2e, Gpx4, Stk11, Pwwp3a, Dazap1, ENSMUSG00000089228, Abhd17a, Gm29093, Csnk1g2, Mknk2, Oaz1, Timm13, Thop1, Zbtb7a, Cactin,
Nopchap1, Appl2, Cry1, Prdm4, Hsp90b1, Ttc41, ENSMUSG00000092686, Slc25a3, Nedd1, Snrpf, 4933408J17Rik, Tmcc3, Mrpl42, Ube2n, Poc1b, Osbpl8, Cpsf6, Mdm2, Nup107, Cand1, Lemd3, Rassf3, Xpot, Usp15, ENSMUSG00000099088,
Gm4129, Pip4k2c, ENSMUSG00000040195, ENSMUSG00000087163, Pa2g4, Drg1, Patz1, Limk2, Tbc1d10a, Ccdc117, Urgcp, Ube2d-ps, Ogdh, Ppia, Tbrg4, Etaa1, ENSMUSG00000086468, Rab1a, Cep68, Sertad2, Ehbp1, Rel, ENSMUSG00000032985, Vrk2, ENSMUSG00000068314,
Ppp4r3b, ENSMUSG00000086725, Ccdc88a, Sptbn1, Asb3, Erlec1, Pank3, Wwc1, Mat2b, Pwwp2a, Med7, Mapk9, Rnf130, Canx, Nhp2, Irf1, Lyrm7, Trim17, H2ac25, H2bc26, ENSMUSG00000106175, 2310033P09Rik, ENSMUSG00000072898, Arf1, Zkscan17,
4933439C10Rik, Cops3, Shmt1, Natd1, Epn2, Ulk2, Akap10, Cenpv, Usp43, ENSMUSG00000055134, Ndel1, Pfas, Rnf227, Mpdu1, Mir1934, Eif4a1, Nlgn2, Tmem256, Ybx2, Phf23, Dvl2, Bacc1, Arrb2, Med11, Slc25a11,
Rnf167, Pfn1, Derl2, Mis12, Haspin, Tax1bp3, Emc6, Cluh, Tsr1, Sgsm2, Rpa1, Smyd4, Myo1c, Ywhae, Glod4, Mrm3, Dhrs13, Dhrs13os, Tlcd1, Ksr1, Suz12, Atad5, Rhbdl3, Taf15, Aatf,
Mrm1, Appbp2, Appbp2os, Ppm1d, Brip1, Brip1os, Vmp1, Ptrh2, ENSMUSG00000095969, Supt4a, Cox11, Stxbp4, Utp18, Mbtd1, Luc7l3, Kat7, Gm11520, Phospho1, Ube2z, Cdk5rap3, D030028A08Rik, Sp2, Mrpl10, Lrrc46, Fbxl20,
Pgap3, Top2a, Eif1, Rab5c, Stat5b, Retreg3, Tubg1, Plekhh3, Psme3, Rnd2, Etv4, Ubtf, Eftud2, Dnaaf19, Kif18b, Dcakd, Hexim2, Arhgap27, Mapt, Kansl1, Ddx42, Ccdc47, Tex2, 1810010H24Rik, Axin2,
Gna13, Gm11696, Mtnap1, Vcf1, Cdc42ep4, Sumo2, Nup85, Grb2, Tsen54, Ubald2, Jmjd6, Mettl23, Socs3, Cbx2, Bahcc1, Mrpl12, Ccdc57, Ogfod3, Hexd, Foxk2, Wdr45b, Rab10, Asxl2, 1110002L01Rik, Dnmt3a,
Dnajc27, Ubxn2a, Adam17, Gm49586, Rrm2, Rnf144a, Mir6538, Rps7, Atxn7l1, Polr1f, Bzw2, Ankmy2, Dock4, Zfp277, Dnajb9, Mir5627, Pnpla8, Gm47096, Nova1, G2e3, Nubpl, Mettl28, Srp54a, Brms1l, Mipol1,
Prps1l3, Pnn, Rps29, ENSMUSG00000099021, ENSMUSG00000105788, ENSMUSG00000106279, 9330151L19Rik, Gm49383, Arf6, ENSMUSG00000052673, Tmx1, Hif1a, Mthfd1, Gm47525, Zbtb1, Zbtb25, Gphn, Gm48226, Pals1, Atp6v1d, Eif2s1, Zfp36l1, Gm47766, Exd2, Psen1,
Mideas, Ttll5, Erg28, Zc3h14, Foxn3, Ttc7b, Cpsf2, Ndufb1, Rin3, Lyset, Moap1, Ddx24, Ppp4r4, Syne3, Vrk1, Cyp46a1, Tecpr2, Cinp, Zfyve21, Xrcc3, Cdca4, ENSMUSG00000097476, Crip2, Cdca7l, Sp4,
Gdi2, Idi1, Gm48574, Dip2c, Stard3nl, Gm42683, Trim27, ENSMUSG00000105014, H4c11, H4c12, H2bc22, H2ac22, ENSMUSG00000106281, H2bc12, H2ac12, ENSMUSG00000104608, H4c4, H4c3, H3c2, H4c2, ENSMUSG00000075029, BC005537, Acot13, Tdp2, Sox4,
Foxc1, Fars2, Lyrm4, Tmem170b, Dtnbp1, Kif13a, ENSMUSG00000097375, Ippk, Cenpp, Nol8, Spin1, Shc3, Secisbp2, Gadd45g, Auh, Nfil3, Ror2, Cltb, Pcbd2, Gm48488, Fancc, Ptch1, Zfp367, Gm47513, Cdc14b,
ENSMUSG00000110393, Srd5a1, Nsun2, Clptm1l, Cep72, Cast, Tmem167, Xrcc4, Mtx3, Iqgap2, Polk, Cert1, Serf1, ENSMUSG00000097022, Rad17, ENSMUSG00000052293, ENSMUSG00000078941, Kdg4, Cenph, Gpbp1, Pelo, Gm10734, Flnb, Kctd6, Cfap20dc,
4930455B14Rik, Nr1d2, Kcnk5, Ppp3cb, 1810062O18Rik, Usp54, ENSMUSG00000099966, Adk, Kat6b, Zmiz1, Gm47920, Ppif, Dennd6a, Pde12, ENSMUSG00000096052, Mir7672, Nt5dc2, Ankrd28, Ercc6, Ghitm, Wdhd1, Socs4, Gm49150, Fbxo34, ENSMUSG00000021846,
Tmem260, Ap5m1, Exoc5, Gm43766, Lrp10, ENSMUSG00000115767, Cdh24, Gm17606, Ppp1r3e, Tm9sf1, Gm49747, Tinf2, Gm49067, Mphosph8, Btf3-ps18, 2410022M11Rik, Ska3, Mrpl57, Sacs, ENSMUSG00000102151, Zfp395, Esco2, Rb1, Tpt1, Gm4285,
Kbtbd6, Wbp4, Elf1, Diaph3, Bora, Mzt1, Cln5, Fbxl3, Gpr180, Ipo5, Oxct1, ENSMUSG00000087221, Prkaa1, Ttc33, ENSMUSG00000087532, Wdr70, Brix1, Rad1, Drosha, 6030458C11Rik, Dap, Cct5, Atpsckmt, Vps13b, Zfp706,
Gm26766, Lrp12, Eny2, Nudcd1, Ebag9, Utp23, Med30, Taf2, Dscc1, Washc5, Nsmce2, Myc, Ndrg1, ENSMUSG00000091412, Chrac1, Them6, Scrib, Puf60, Plec, Ppp1r16a, Txn2, Sh3bp1, Gm49510, Triobp, Ankrd54,
Maff, Josd1, Gtpbp1, Tob2, Gm49476, Xrcc6, Desi1, Ccdc134, Fbln1, Zbed4, Plxnb2, Alg10, Mir7648, Gxylt1, Zcrb1, Pphln1, Slc38a2, Rpap3, Tmem106c, Spats2, Smarcd1, Cers5, Atf1, Fignl2, Nr4a1,
Atg101, Zfp740, Espl1, Gm49479, Sp1, Tarbp2, ENSMUSG00000052414, Atf7, Mir688, D930007P13Rik, Cbx5, Hnrnpa1, Eef2kmt, Pmm2, Tmem186, Nubp1, Snn, Txndc11, ENSMUSG00000076258, Rrn3, Ntan1, ENSMUSG00000099314, Yars2, Dnm1l, Sdf2l1,
Ube2l3, Thap7, Gm49785, Ccdc74a, Slc25a1, Klhl24, Alg3, Eef1akmt4, Eef1ece2, Camk2n2, Psmd2, Eif4g1, Ephb3, Tra2b, Etv5, Dnajb11, Tbccd1, 4632428C04Rik, Atp13a3, Acap2, Wdr53, Fbxo45, Tnk2, Iqcg, Rpl35a,
Umps, Gm15829, Adprh, ENSMUSG00000097576, Abhd10, Nxpe3, Rpl24, Gm28037, Dcbld2, ENSMUSG00000086827, Cldnd1, Crybg3, Nrip1, Gabpa, Atp5pf, Sod1, Tmem50b, Itsn1, Cryzl1, Atp5po, ENSMUSG00000087190, Dop1b, Morc3, Hlcs, Pigp,
Ttc3, C2cd2, Scaf8, Gm21926, Tfb1m, 1700102H20Rik, Igf2r, Mrpl18, Tcp1, Rgmb, Pkmyt1, Flywch1, Gm16275, Pdpk1, Amdhd2, E4f1, Pkd1, Mapk8ip3, Ift140, Cramp1, Clcn7, Tsr3, Gnptg, Stub1, Rab11fip3,
Mrpl28, Dusp1, Crebrf, Kifc5b, Cuta, Lemd2, Smim29, ENSMUSG00000116884, Zfp523, ENSMUSG00000117171, Fance, Rpl10a, Gm49889, ENSMUSG00000066170, ENSMUSG00000097714, Srpk1, Brpf3, Gm49864, ENSMUSG00000117050, BC004004, Rnf8, ENSMUSG00000098374, ENSMUSG00000117376, Cmtr1, Akap8,
Hnrnpm, Angptl4, Slc39a7, Rxrb, Gm20427, Dxo, Whr1, Nelfe, Skic2, Lsm2, ENSMUSG00000073415, Atp6v1g2, Nfkbil1, Cchcr1, Tcf19, Nrm, Abcf1, Trim39, Polr1has, Polr1h, Slc25a27, Cyp39a1, Slc29a1, Gtpbp2, Dnph1,
Cul7, Pex6, Ccnd3, Tfeb, Nfya, Oard1, Tbc1d5, Sgo1, Mpnd, Sh3gl1, Chaf1a, Hdgfl2, Dpp9, Ptprs, Safb2, Safb, Nrtn, Mllt1, Ralbp1, Twsg1, ENSMUSG00000073374, Smchd1, Ndc80, Mettl4-ps1, Wdr43,
ENSMUSG00000117637, Ypel5, Birc6, Map4k3, ENSMUSG00000054957, Thada, Camkmt, Pigf, Cript, Mcfd2, Msh2, Fbxo11, Ppp1r21, Mettl4, 2700099C18Rik, Svil, Kif5b, ENSMUSG00000117519, Epc1, Mir1893, Gm28529, Gm18763, Colec12, Rbbp8, Gm50069,
Osbpl1a, Taf4b, Rnf138, Zfp397, Zfp24, Wdr33, Iws1, Map3k2, Fam13b, Hspa9, Matr3, Diaph1, Dele1, 1700086O06Rik, Nr3c1, Commd10, ENSMUSG00000117588, Dmxl1, Cep120, Csnk1g3, Phax, Aldh7a1, Lmnb1, Slc12a2, Isoc1,
Dctn4, Synpo, Grpel2, 1500015A07Rik, Psmg2, Cep76, Seh1l, Gm26910, Mbd2, Smad4, Me2, Rpl17, Snord58b, Gm20544, Zbtb7c, Hdhd2, Ark2n, ENSMUSG00000056682, Haus1, Atp5f1a, Naa12, Txnl4a, Ctdp1, Mrpl21, Ighmbp2,
Chka, ENSMUSG00000082848, ENSMUSG00000024869, Gm16312, Nudt8, 4833408A19Rik, Ndufv1, Lrfn4, Rce1, Rbm4b, Actn3, Zdhhc24, Eif1ad, Banf1, Sart1, ENSMUSG00000117959, Efemp2, Tigd3, Pola2, Cdca5, Zfpl1, Sac3d1, Ppp1r14b, Fkbp2, Macrod1,
Nxf1, Hnrnpul2, Ttc9c, Ganab, Fth1, Fads2, Fen1, Tmem258, Tmem138, Cyb561a3, Prpf19, Tle4, Cep78, C130060C02Rik, Klf9, Smc5, Ptar1, Tjp2, Fxn, Pabir1, Dock8, Rfx3, Rcl1, Sgms1, Pcgf5,
Fra10ac1, Sorbs1, Zfp518a, Mir8092, Pgam1, Pi4k2a, Dnmbp, Slf2, Lzts2, Pprc1, Pcgf6, Mxi1, Zdhhc6, Vti1a, Nmt2, Suv39h2, Cdnf, Msantd7, Hspa14, Optn, Usp6nl, ENSMUSG00000118578, Atp5f1c, Kin, Hacd1,
Skida1, Commd3, Yme1l1, Mastl, Pnpla7, Mrpl41, Tubb4b, Tprn, Sapcd2, Rabl6, Nacc2, Tmem250, Qsox2, Pmpca, Entr1, Notch1, Med22, Rpl7a, Gm23969, Brd3, Wdr5, Set, Tor1b, Tor1a, Ass1,
Nup214, Ciz1, Slc25a25, Hspa5, Fbxw2, Cntrl, Lhx2, Arpc5l, Tanc1, Rbms1, Spc25, Hat1, Cdca7, Sp3, Atp5mc3, Lnpk, ENSMUSG00000087205, Hnrnpa3, Gm24574, Zfp385b, Cwc22, Ube2e3, Nckap1, Zc3h15, Zdhhc5,
Mtch2, Slc39a13, Prdm11, Hsd17b12, Api5, Abtb2, Tcp11l1, Depdc7, Qser1, Kif18a, Meis2, Knl1, Rpap1, Tubgcp4, Zscan29, Myef2, Gabpb1, ENSMUSG00000098024, Blvra, Bub1, Anapc1, Vps16, Pced1a, Ddrgk1, Cenpb,
Pank2, Rnf24, Tmem230, Macrod2, Dstn, Snx5, Mgme1, Kat14, Pet117, Ralgapa2, Xrn2, Gins1, Nanp, Fkbp1a, ENSMUSG00000087433, Fam110a, Id1, Mapre1, Cbfa2t2, E2f1, Eif2s2, Cpne1, Rbm12, Gm28036, Phf20,
Dlgap4, 4930405A21Rik, Rbl1, Sack1d, Plcg1, Oser1, ENSMUSG00000099632, Fitm2, ENSMUSG00000053353, Ube2c, ENSMUSG00000086453, Acot8, Zswim3, Zfp335, Zfp335os, Elmo2, Cse1l, Znfx1, Zfas1, Gm25878, ENSMUSG00000098430, Slc9a8, Ptpn1, Pard6b, Lsm14b,
Ythdf3, Mtfr1, ENSMUSG00000048106, Ect2, 1700125G22Rik, Rpl22l1, ENSMUSG00000103827, Prkci, Zfp639, Plk4, Pgrmc2, Jade1, ENSMUSG00000103843, D3Ertd751e, Sclt1, 4930577N17Rik, Elf2, Ndufc1, Foxo1, Serp1, Eif2a, Siah2, 4930593A02Rik, Mbnl1, Tiparp,
4931440P22Rik, Ccnl1, Gm37305, Mfsd1, Fnip2, 4930589L23Rik, Etfdh, 4930579G24Rik, Sh3d19, Dclk2, Hdgf, Smg5, Pmf1, Mex3a, Mtx1, Il6ra, Gm42809, Gatad2b, Them4, Mrpl9, Oaz3, Gabpb2, Gm16740, Ensa, Txnip,
Pex11b, Gm42957, Pias3, Chd1l, Gm43075, Notch2, Phgdh, Rsbn1, Ddx20, Kcna3, Rbm15, Amigo1, Slc35a3, Gclm, Pde5a, Larp7, Zgrf1, Rpl34, Gm42997, Cenpe, Cisd2, H2az1, ENSMUSG00000105676, Trmt10a, Mttp,
Eif4e, Ccn1, ENSMUSG00000097183, Zzz3, Srsf11, Tmem68, Tgs1, Asph, ENSMUSG00000092724, Plekhf2, Ccne2, Wwp1, Ndufaf4, ENSMUSG00000046219, Gm11906, Smim8, Nfx1, Ubap2, Arhgef39, Tln1, Creb3, Hint2, Rnf38, Zcchc7, Zbtb5,
1700055D18Rik, Fbxo10, Tbc1d2, Tex10, Nipsnap3b, Fsd1l, Tmem245, Txn1, Dnajc25, ENSMUSG00000092345, Ptbp3, ENSMUSG00000046145, Inip, Prpf4, Cdc26, Tle1, Kdm4c, ENSMUSG00000085482, Mpdz, Haus6, Dennd4c, Rps6, Plaa, Ift74, Mysm1,
ENSMUSG00000086251, Jun, Hook1, 9530080O11Rik, Atg4c, Mier1, Ssbp3, Magoh, Tut4, Cc2d1b, Gm12743, Btf3l4, Ttc39a, Ttc39aos1, Lrrc41, Uqcrh, Gpbp1l1, Prdx1, St3gal3, Slc2a1, Scmh1, Nfyc, Pabpc4, Mycbp, Mtf1,
Snip1, Meaf6, Gm12932, Adprs, Zmym6, Zbtb8a, Txlna, Tmem39b, Ptp4a2, Ptpru, Srsf4, Gmeb1, ENSMUSG00000077323, Gm28872, Med18, Rpa2, Ahdc1, Wdtc1, Trnp1, Arid1a, Hmgn2, Sh3bgrl3, Stmn1, ENSMUSG00000092812, Ldlrap1,
Rsrp1, E2f2, Ddost, Capzb, Ubr4, Fbxo42, Spen, Casp9, Efhd2, Gm29367, Mad2l2, Mtor, Srm, Ctnnbip1, Tmem201, Spsb1, H6pd, Rere, Klhl21, Gm9768, Faap20, Ssu72, Sdf4, B3galt6, 9430015G10Rik,
Noc2l, Fam133b, Gm43017, Gatad1, Gm29254, Napepld, Psmc2, Dnajc2, ENSMUSG00000105987, Xrcc2, Rbm33, Lmbr1, ENSMUSG00000097561, Tyms, Ost4, ENSMUSG00000101678, Gtf3c2, Rbks, Babam2, Yes1, ENSMUSG00000107277, Ctbp1, Uvssa, Tmem129, Tacc3,
Poln, Haus3, Rnf4, Slc75a1, Nop14, Grk4, Tada2b, Cfap184, Mrfap1, Wfs1, Wdr1, Bod1l, Lap3, Lcorl, ENSMUSG00000105459, Dhx15, 9230114K14Rik, Pi4k2b, Rbpj, Tbc1d1, Rfc1, Pds5a, Rbm47, Fryl, Cep135,
Aasdh, Ppat, Paics, Polr2b, Noa1, Utp3, Grsf1, Mob1b, Cox18, 2010109A12Rik, Ccni, ENSMUSG00000089809, Gm17092, Hnrnpd, Hnrnpdl, Lin54, ENSMUSG00000088742, Coq2, Wdfy3, ENSMUSG00000106492, Pkd2, Zfp644, Gm28039, Cdc7, Pole,
Pxmp2, Tpst2, Ung, Mmab, Mvk, Fam222a, Gltp, Rnf10, Rplp0, Fbxw8, Sh2b3, Bcl7a, ENSMUSG00000087336, Ccdc62, Pitpnm2, Mphosph9, Mtrfr, Tmed2, Ccdc92, Zfp664, Bri3bp, Tmem248, Gm6598, Tbl2, Bcl7b,
Pom121, Polr2j, Epo, Gnb2, ENSMUSG00000090873, Mepce, Cnpy4, Taf6, Trappc14, 6330418K02Rik, Get4, Mad1l1, Sdk1, Foxk1, Wipi2, Tnrc18, Actb, Fscn1, Kdelr2, Gm20635, Rac1, Lmtk2, Pdap1, Bud31, Rpl21,
Slc7a1, Hmgb1, Uspl1, Mm2pr, Pds5b, Slc25a13, Rpa3, Umad1, Gm45062, Zfp800, Nrf1, Cep41, Exoc4, Akr1b1, Nup205, Trim24, Cul1, ENSMUSG00000052241, Pdia4, Zfp212, Repin1, Gm44965, Hnrnpa2b1, Cbx3, Gars1,
Kbtbd2, ENSMUSG00000108080, Nt5c3, Vmn1r4, Lancl2, Smarcad1, Mad2l1, Krcc1, Mir8112, Rmnd5a, Chmp3, ENSMUSG00000107406, Immt, Gm44771, Usp39, Mat2a, Particl, Tcf7l1, Gcfc2, Hk2, Aup1, Htra2, Mob1a, Dguok, Nagk,
Paip2b, Spr, Sfxn5, Alms1, Snrpg, Pcbp1, 1600020E01Rik, Gmcl1, Gm44036, Mcm2, Chchd6, Nup210, Tmem43, Chchd4, ENSMUSG00000045095, Lrig1, Uba3, Ogg1, Gm15492, Emc3, Fancd2, Brk1, Tatdn2, Tamm41, Mkrn2,
Raf1, ENSMUSG00000107994, Csgalnact2, Wnt5b, Kdm5a, Phc1, Cops7a, Nop2, Rad51ap1, Ferry3, Tigar, Smim10l1, Borcs5, H4c16, Gm43969, Pyroxd1, Recql, Golt1b, C2cd5, Med21, Stk38l, ENSMUSG00000063171, Caprin2, Dennd5b, Resf1,
Cnot3, Tsen34, Ube2s, Zfp784, U2af2, Gm45133, Rps5, Bicra, Inafm1, Slc1a5, Sympk, Foxa3, Six5, Opa3, Rtn2, Clasrp, Zfp574, Cic, Hnrnpul1, Sptbn4, Samd4b, Actn4, Fam98c, ENSMUSG00000099098, Zfp382,
Arhgap33, Kmt2b, Mir3569, Kctd15, Cebpg, ENSMUSG00000108333, ENSMUSG00000097509, Zfp619, 1700028J19Rik, 2410002F23Rik, Gm28496, Emc10, Garin5a, Ap2a1, Gm15545, Prmt1, Pih1d1, Aldh16a1, Snrnp70, Sphk2, Rpl18, Gtf2h1, Hps5, Tsg101, Prmt3,
Fancf, Nipa2, ENSMUSG00000087178, Herc2, Gm34121, Nsmce3, Snrpa1, Mef2a, Idh2, Sema4b, Rccd1, Blm, Iqgap1, Pde8a, Tlnrd1, Eed, E230029C05Rik, Crebzf, Ddias, Uvrag, Gm45185, Pold3, Lipt2, Pgm2l1, Gm34821,
Rab6a, Mrpl48, Fchsd2, Inppl1, Lrrc51, Stim1, Rrm1, Fhip1b, Gm45885, Taf10, Mrpl17, Rpl27a, Ipo7, Zfp143, ENSMUSG00000073867, Zbed5-ps, Far1, Smg1, 4930583K01Rik, Coq7, Knop1, Iqck, Rexo5, Eri2, Polr3e,
ENSMUSG00000053081, Usp31, Plk1, ENSMUSG00000086942, Tnrc6a, Nfatc2ip, Rabep2, Atxn2l, Sgf29, 2510046G10Rik, Taok2, Mylpf, Tbc1d10b, Dctpp1, Sephs2, Gm44729, Srcap, 1700008J07Rik, Fbxl19, Kat8, Fus, Zfp696, Rusf1, Mcmbp, Tacc2,
2310057M21Rik, Oat, 9430038I01Rik, Phrf1, Tmem80, Deaf1, Slc25a22, Ap2a2, Ctsd, Nap1l4, Fadd, Mcoln1, Ccl25, Elavl1, Arglu1, Mir7654, Abhd13, Lig4, Cars2, Ing1, Tfdp1, Rasa3, Upf3a, Gm10060, ENSMUSG00000095766,
Ckap2, Vps36, Vdac3, Kat6a, Thap1, Erlin2, Rab11fip1, Tti2, Snord13, Purg, Gsr, Gtf2e2, ENSMUSG00000049476, Dctn6, Eri1, Mfhas1, Lonrf1, Vps37a, Cnot7, Cfap97, Casp3, Primpol, Ing2, ENSMUSG00000074357, Mfap3l,
ENSMUSG00000109930, Clcn3, Nek1, Sh3rf1, Atp6v1b2, Slc18a1, Zfp866, Gm20422, Atp13a1, Ndufa13, Yjefn3, Slc25a42, Crtc1, Uba52, Mast3, Nr2f6, Ankle1, Dda1, Zfp882, Zfp961, Slc35e1, ENSMUSG00000097000, Large1, Hmgxb4, Hmox1,
Lsm6, Mmaa, ENSMUSG00000097174, Smad1, Otud4, Anapc10, Abce1, Smarca5, Gab1, ENSMUSG00000109587, Usp38, Tbc1d9, ENSMUSG00000074228, Tecr, Gipc1, Asf1b, Gm10644, Misp3, Mir1199, Rfx1, C330011M18Rik, Brme1, Cc2d1a, Fbxw9, A230103J11Rik,
Vps35, Orc6, Cbln1, Gm2694, Cyld, Irx5, Cpne2, Polr2c, Cfap20, Cbfb, Phaf1, Hsf4, E2f4, Pard6a, Acd, Nutf2, ENSMUSG00000110586, Pskh1, Terf2, Mir7075, Wwp2, Txnl4b, Dhx38, Ist1, Phlpp2,
Gm17344, Vac14, Mtss2, Cog4, Sf3b3, Glg1, Zfp1, Tmem170, Wwox, Cmc2, Cenpn, Gcsh, Gse1, 1700016A09Rik, Piezo1, Rpl13, ENSMUSG00000064450, Tcf25, Afg3l1, Ccsap, Nup133, Gm45890, Tsnax, Map3k21, Tarbp1,
Irf2bp2, Dync2h1, Birc2, Yap1, Gm45494, Mtmr2, Endod1, Cep295, S1pr2, Icam1, Raver1, ENSMUSG00000086016, ENSMUSG00000111497, Smarca4, Kank2, Zfp653, Gm16845, Gm49318, Elof1, ENSMUSG00000111856, Herpud2, Gm29642, Eepd1, Vps26b, Ncapd3,
Prdm10, 4930517E14Rik, Ets1, Srpra, Foxred1, Stt3a, Gm26787, Msantd2, Sc5d, Usp2, Rnf26, Gm26737, Gm49380, Hmbs, Kmt2a, ENSMUSG00000110773, Ppp2r1b, Sik2, Poglut3, Nrg4, Tmem266, Etfa, Rcn2, Hmg20a, Peak1,
Fam219b, ENSMUSG00000097445, Clk3, Myo9a, Senp8, Rplp1, Glce, Mir5133, Aagab, Iqch, Rpl4, Zwilch, Rps27l, Bnip2, Gm28731, Gtf2a2, Fam81a, Ccnb2, Mindy2, Zfp280d, Gm27253, Myo5a, Tmod3, Elovl5, Phip,
Ube3d, Dop1a, Syncrip, Snhg5, U2surp, Gm28424, Pcolce2, Gm16127, Tfdp2, Pxylp1, Armc8, Dbr1, Msl2, Amotl2, Dnajc13, Gm37563, Wdr82, Dusp7, Tex264, Ifrd2, Gm16343, Gnai2, Ip6k1, 4930535L15Rik, Rhoa,
Tcta, Qrich1, Plxnb1, Nme6, ENSMUSG00000070282, Cdc25a, Elp6, Ptpn23, Stt3b, Azi2, Cmc1, Gm17399, Oxsr1, Wdr48, Gm2449, Gm24044, Nktr, Higd1a, ENSMUSG00000111079, 1110059G10Rik, Kif15, Tmem158, Suv39h1, Rbm3, Rbm3os,
Steep1, Stag2, Gm37564, Atp11c, Hmgb3, ENSMUSG00000015290, Mtcp1, Brcc3, Cmc4, Pola1, Nono, Pgk1, Cstf2, Morf4l2, Ubqln2, Ap1s2, Xkr4, Mrpl15, Lypla1, Gm37988, Rb1cc1, ENSMUSG00000090031, Gm19026, Mybl1, Sgk3,
Tcf24, ENSMUSG00000104025, Arfgef1, A830018L16Rik, Ncoa2, Kcnb2, 4930444P10Rik, Rdh10, Stau2, Ube2w, Gm38342, Jph1, Mcm3, Kcnq5, Rims1, ENSMUSG00000102766, Ogfrl1, Smap1, Fam135a, Gm37580, Adgrb3, Gm9884, Phf3, Ptp4a1, Prim2,
1700001G17Rik, Bag2, Dst, Bend6, Imp4, Vma22, Amer3, ENSMUSG00000045815, Arhgef4, Smim39, Fam168b, Hs6st1, Uggt1, Cnnm4, Tmem131, Unc50, Coa5, Mgat4a, Cracdl, Tsga10, Gm26805, Lipt1, Eif5b, Txndc9, Rev1,
Aff3, Lonrf2, Chst10, Npas2, Rpl31, Tbc1d8, Cnot11, Rnf149, Map4k4, Slc9a2, Mrps9, Gpr45, ENSMUSG00000041878, Tgfbrap1, Nck2, Uxs1, Tpp2, Wdr75, Slc39a10, Nabp1, Myo1b, Gls, Nab1, Mfsd6, Akap19,
Stk17b, Hecw2, Pgap1, Coq10b, ENSMUSG00000103030, Mob4, Boll, ENSMUSG00000087022, Maip1, Tyw5, Spats2l, Bzw1, Clk1, Cflar, Casp8, Fzd7, Sumo1, Bmpr2, Fam117b, Ica1l, Nbeal1, Abi2, Raph1, Pard3b, Nrp2,
Ino80d, Ino80dos, Eef1b2, Ndufs1, ENSMUSG00000098850, Zdbf2, ENSMUSG00000087561, ENSMUSG00000092705, Adam23, Creb1, Ccnyl1, 2810408I11Rik, Fzd5, Idh1, Pikfyve, Map2, Unc80, Rpe, Kansl1l, Acadl, Ikzf2, Mreg, Rpl37a, Igfbp2, Arpc2,
Tmbim1, Ttll4, Wnt6, Cdk5r2, Ihh, Ankzf1, Atg9a, Dnpep, Speg, Obsl1, Slc4a3, Rnf228, Serpine2, Cul3, Dock10, Irs1, Mff, ENSMUSG00000097564, Agfg1, ENSMUSG00000093782, Pid1, Dner, Mir5126, Cab39, 2810459M11Rik
